GO term: trichome differentiation
Species: Arabidopsis thaliana
Database: Gene Ontology annotations
Description: The process in which a relatively unspecialized epidermal cell acquires the specialized features of a trichome cell. An example of this process is found in Arabidopsis thaliana.
Identifier: GO:0010026
Synonyms: trichome cell differentiation
Parent terms: is a cell differentiation; part of plant epidermis development
Child terms with annotated genes: trichome morphogenesis (67); trichome patterning (5)
Aspect: biological process
Evidence codes: IBA biological aspect of ancestor; IEA electronic annotation; IGI genetic interaction; IMP mutant phenotype

Genes annotated directly (26):
- AT1G68360 (C2H2 and C2HC zinc fingers superfamily protein): involved in, IBA
- ATMYC1 (basic helix-loop-helix (bHLH) DNA-binding superfamily protein): involved in, IBA
- CPL3: acts upstream of or within, IMP PMID:18305006
- EGL3 (basic helix-loop-helix (bHLH) DNA-binding superfamily protein): acts upstream of or within, IMP PMID:21551388 | involved in, IBA; IEA
- ETC2 (Homeodomain-like superfamily protein): involved in, IBA; IEA
- FAS1 (chromatin assembly factor-1 (FASCIATA1) (FAS1)): acts upstream of or within, IMP PMID:17021044
- FAS2 (Transducin/WD40 repeat-like superfamily protein): acts upstream of or within, IMP PMID:17021044
- GEM (GRAM domain family protein): acts upstream of or within, IMP PMID:17450124
- GIS (C2H2 and C2HC zinc fingers superfamily protein): acts upstream of or within, IMP PMID:16679458; IMP PMID:17507408 | involved in, IEA; IBA
- GIS2 (C2H2 and C2HC zinc fingers superfamily protein): acts upstream of or within, IMP PMID:17507408 | involved in, IEA; IBA
- GL3 (basic helix-loop-helix (bHLH) DNA-binding superfamily protein): acts upstream of or within, IMP PMID:21551388 | involved in, IBA; IEA
- MSI1 (Transducin/WD40 repeat-like superfamily protein): acts upstream of or within, IMP PMID:17021044
- MYB0 (myb domain protein 0): acts upstream of or within, IMP PMID:21551388
- MYB23 (myb domain protein 23): acts upstream of or within, IMP PMID:11437443
- MYB82 (myb domain protein 82): acts upstream of or within, IMP PMID:24803498
- SIM (cyclin-dependent protein kinase inhibitor): acts upstream of or within, IMP PMID:10952891
- STI (AAA-type ATPase family protein): acts upstream of or within, IMP PMID:10572032
- TCL1 (Homeodomain-like superfamily protein): involved in, IBA
- TCL2 (Homeodomain-like superfamily protein): involved in, IBA; IEA
- TOP6B (topoisomerase 6 subunit B): acts upstream of or within, IMP PMID:9165126
- TRY (Homeodomain-like superfamily protein): involved in, IBA; IEA
- TT8 (basic helix-loop-helix (bHLH) DNA-binding superfamily protein): acts upstream of or within, IMP PMID:18784284 | involved in, IBA
- TTG1 (Transducin/WD40 repeat-like superfamily protein): acts upstream of or within, IMP PMID:10402433
- ZFP5 (zinc finger protein 5): acts upstream of or within, IMP PMID:21803862; IGI with ZFP6 PMID:23506479 | involved in, IBA
- ZFP6 (zinc finger protein 6): acts upstream of or within, IMP PMID:23506479 | involved in, IBA
- ZFP8 (zinc finger protein 8): acts upstream of or within, IMP PMID:17507408 | involved in, IEA; IBA

Further genes annotated to more specific terms (57):
- ABIL1 (ABI-1-like 1)
- ABIL3 (ABL interactor-like protein 3)
- AGY1 (Albino or Glassy Yellow 1)
- AN (NAD(P)-binding Rossmann-fold superfamily protein)
- ARP2 (actin related protein 2)
- ASF1B (anti- silencing function 1b)
- AT1G19835 (filament-like protein (DUF869))
- AT2G46600 (Calcium-binding EF-hand family protein)
- AT5G45190 (Cyclin family protein)
- AT5G65530 (Protein kinase superfamily protein)
- ATB' GAMMA (Protein phosphatase 2A regulatory B subunit family protein)
- BIN4 (double-stranded DNA binding protein)
- BLI (BLISTER)
- BLT (branchless trichome)
- BRK1 (BRICK1)
- CER10 (3-oxo-5-alpha-steroid 4-dehydrogenase family protein)
- CML42 (calmodulin like 42)
- CPR5 (CPR5 protein)
- CRK
- CYCT1;4 (Cyclin family protein)
- DIS1 (Actin-like ATPase superfamily protein)
- DIS2 (Arp2/3 complex, 34 kD subunit p34-Arc)
- DL1 (dynamin-like protein)
- E2F1 (E2F transcription factor 1)
- ELC (Ubiquitin-conjugating enzyme/RWD-like protein)
- ENO1 (enolase 1)
- ERH3 (P-loop containing nucleoside triphosphate hydrolases superfamily protein)
- FZR2 (FIZZY-related 2)
- GRL (transcription activator)
- GTL1 (GT-2-like 1)
- HDG11 (homeodomain GLABROUS 11)
- HDG12 (homeodomain GLABROUS 12)
- HDG2 (homeodomain GLABROUS 2)
- IQD19 (IQ-domain 19)
- KAK (HECT ubiquitin protein ligase family protein KAK)
- KINESIN-13A (P-loop containing nucleoside triphosphate hydrolases superfamily protein)
- MYA1 (myosin 1)
- MYA2 (myosin 2)
- MYB106 (myb domain protein 106)
- MYB5 (myb domain protein 5)
- MYB80 (myb domain protein 103)
- PEL3 (HXXXD-type acyl-transferase family protein)
- PFT1 (phytochrome and flowering time regulatory protein (PFT1))
- PIR121 (transcription activator)
- RBR1 (retinoblastoma-related 1)
- RPS13A (ribosomal protein S13A)
- SCAR2 (SCAR homolog 2)
- SFR6 (sensitive to freezing 6)
- SGA2 (ASF1 like histone chaperone)
- SKD1 (AAA-type ATPase family protein)
- SPI (BEACH-DOMAIN HOMOLOG A1)
- SVB (plant/protein (Protein of unknown function, DUF538))
- TMM (Leucine-rich repeat (LRR) family protein)
- UVI4 (uv-b-insensitive 4)
- WVD2 (TPX2 (targeting protein for Xklp2) protein family)
- XIK (myosin family protein with Dil)
- ZWI (kinesin-like calmodulin-binding protein (ZWICHEL))
